Barrett's adenocarcinoma
Xenopus tropicalis, Alliance of Genome Resources disease annotations

Identifier: DOID:7941
Synonyms: adenocarcinoma arising in Barrett's mucosa; Barrett adenocarcinoma
Parent terms: is a esophagus adenocarcinoma
Evidence codes: IEA electronic annotation

Associated genes (3):
- cyp26a1 (cytochrome P450 family 26 subfamily A member 1): marker via orthology, IEA based on CYP26A1 (Hsa)
- gpx3 (glutathione peroxidase 3): implicated via orthology, IEA based on GPX3 (Hsa)
- gpx7 (glutathione peroxidase 7): implicated via orthology, IEA based on GPX7 (Hsa)
